Mouse Motor Cortex-cluster-vascular Lepotomeningeal Cell 1
Mus musculus, Enrichr library Azimuth 2023

Set type: marker genes of a cell type
Resource: https://azimuth.hubmapconsortium.org/

Genes (9):
- Adgrl3 (adhesion G protein-coupled receptor L3)
- Arhgap22 (Rho GTPase activating protein 22)
- Bmp6 (bone morphogenetic protein 6)
- Bnc2 (basonuclin zinc finger protein 2)
- Col15a1 (collagen, type XV, alpha 1)
- Cped1 (cadherin-like and PC-esterase domain containing 1)
- Gm30624 (predicted gene, 30624)
- Gm47865
- Slc7a11 (solute carrier family 7 (cationic amino acid transporter, y+ system), member 11)
